# carbamoyl-phosphate synthase (glutamine-hydrolyzing) activity

Organism: Caenorhabditis elegans
Source: Gene Ontology annotations
Aspect: molecular function
Evidence codes: IBA biological aspect of ancestor; IEA electronic annotation; ISS sequence or structural similarity

Catalysis of the reaction: hydrogencarbonate + L-glutamine + 2 ATP + H2O = carbamoyl phosphate + L-glutamate + 2 ADP + phosphate + 2 H+.

Genes annotated directly (1):
- pyr-1 (Glutamine-dependent carbamoyl-phosphate synthase): contributes to, IBA | enables, IEA; ISS

Identifier: GO:0004088
Synonyms: carbamoyl phosphate synthase (glutamine-hydrolyzing) activity
Parent terms: is a carbon-nitrogen ligase activity, with glutamine as amido-N-donor
